sphinganine-1-phosphate aldolase activity
Macaca mulatta, Gene Ontology annotations

Catalysis of the reaction: sphinganine 1-phosphate = phosphoethanolamine + palmitaldehyde.

Identifier: GO:0008117
Parent terms: is a aldehyde-lyase activity
Aspect: molecular function
Evidence codes: IBA biological aspect of ancestor; IEA electronic annotation

Genes annotated directly (1):
- SGPL1 (sphingosine-1-phosphate lyase 1): enables, IBA; IEA
